microRNA set: Embryonic Stem Cells
Species: Homo sapiens
Database: miEAA, miRWalk Organs mature

microRNAs (26):
hsa-miR-1-3p, hsa-miR-101-3p, hsa-miR-124-3p, hsa-miR-126-3p, hsa-miR-128-3p, hsa-miR-145-5p, hsa-miR-195-5p, hsa-miR-199a-5p, hsa-miR-203a-3p, hsa-miR-214-3p, hsa-miR-26b-5p, hsa-miR-302a-3p, hsa-miR-302b-3p, hsa-miR-302c-3p, hsa-miR-302d-3p, hsa-miR-372-3p, hsa-miR-375-3p, hsa-miR-380-5p, hsa-miR-499a-5p, hsa-miR-499b-5p, hsa-miR-519c-3p, hsa-miR-520h, hsa-miR-522-3p, hsa-miR-9-5p, hsa-miR-92b-3p,
hsa-miR-98-5p
